Organism: Homo sapiens
Source: ChEA3 tissue library, prostate
Content: genes co-expressed with the factor in samples of this tissue

Co-expressed genes (300):
DLX5, CIMIP2B, GPIHBP1, LVRN, AF186192.5, RP3-395C13.1, SIT1, RPL23AP84, CA1, RP1-13D10.2, HRCT1, TRBV28, HEY2, COL1A2, IGKV5-2, GYPB, GTF2A1L, RP3-418A9.3, AC004945.1, GTF2IRD1P1, TRH, LRRIQ4, RP11-53M11.5, DEFA1, RPSAP43,
KRT8P30, MCCD1, DEFT1P, MRPL9P1, MRPL42P2, SPP1, TRGJP1, CCDC152, RPSAP9, RP11-148O7.2, MTCO1P5, TRBJ2-3, CFAP144P2, AC013429.4, AC100821.1, LYPD2, RP11-492M19.3, TRBV7-7, TRGVA, AC093166.1, RP11-12N13.1, RP11-87N24.1, IGKV2D-30, KB-1073A2.1, RPL7L1P8,
RP5-1003J2.4, YR211F11.2, RP11-359H3.1, RP11-790J24.2, CLPSL1, PRL, MAPRE1P3, RP1-153P14.3, OR6K5P, RP11-132M7.2, MTCO1P29, RP11-274B21.5, RP11-467H10.1, CTD-2182N23.1, TUBB3P1, RP11-541E12.1, CTD-2290C23.1, CTD-2278B20.1, AC024162.2, BOLA2P3, HTR1E, RP11-578O24.2, AC010731.6, HCRTR2, OR2A5,
RP3-329A5.1, RP1-66H9.1, KCNK17, HTR3C, TERF1P5, RP5-1047A19.6, MTND4P8, POM121L4P, PGM5P4, MTCO1P8, RP13-347D8.7, CICP10, IGKV2-38, ARL4AP2, CTC-451A6.5, BOLA3P4, AC093084.1, RP11-43P8.2, AC083822.2, AC005237.2, TRBV7-8, PGAM1P6, RP11-350G8.4, RP11-458I4.2, EIF4BP4,
RPSAP47, SPCS2P3, SLC6A18, PHKG1P2, OR7E125P, RP11-552E4.3, RP11-311H10.7, DEFA4, NKX6-3, DEFA3, C2orf78, RP11-208G20.3, RP11-154P18.2, TRPC7, RP4-778K6.1, RP11-62G11.1, HMGB1P17, RP11-241J12.1, DNAJC19P8, HNRNPA1P22, AC004840.8, RP11-12D24.6, FAUP2, SPDYE17, RPS3AP14,
RP11-485M7.1, AC087650.1, TRGVB, CTA-313A17.5, RP11-1396O13.1, SPACDR, OR7E100P, HMGN2P24, GPR20, RP11-674E16.1, IGKV3D-11, RP11-220I1.4, RPS23P9, ENPP7P11, AC072052.7, RPL36AP29, RP11-844G16.1, LY96, AC125634.1, NDUFB4P1, RP11-678D18.1, RP11-357G3.2, RP3-382I10.3, TIMD4, RP1-97D16.1,
KLF4P1, COL11A2, AC008264.4, EPO, TRIM50, RP5-933K21.2, SNRPCP3, RPL29P19, CTB-152G17.5, RP11-802O23.4, RP11-402L5.2, AL772307.1, RP11-374M1.9, RP11-480N24.4, WDR86, RP11-193I22.2, OR7E154P, RP11-392O18.2, RP3-340B19.2, ANKRD66, NEUROG2, FGF17, PPT2-EGFL8, IGKV1D-12, RP11-346C16.1,
RBM22P4, RP11-974F13.1, RPS14P4, RPSAP29, LUZP6, HOXA10-HOXA9, PDLIM1P4, LY6H, PKD1L1, PPP1R2B, SPARC, RP11-46B11.2, RP4-595K12.1, RPS26P21, LRRC17, AL121657.4, LAGE3P1, RP11-346C16.2, RIPPLY2, PCOLCE, DEFA1B, CCN4, CLPS, RP4-744I24.4, RP11-374M1.11,
SEPTIN14P2, RP11-588L15.1, OR2S1P, RPL12P25, CCT7P1, PRSS35, RP5-966M1.5, AC010468.1, AC105052.1, OR2A13P, LRRC15, MEPE, RNF152P1, CCN6, RP11-265B8.5, NME8, RP11-17P16.2, RP11-333E13.2, CAMP, AC023271.1, RP11-71H17.1, SOX17, ADAMDEC1, RP11-12A2.1, PURG,
TMEM270, RP11-432B6.1, AC005682.6, UNC5CL, PRR18, LTO1P1, PKMP3, CTC-756D1.1, RP11-651P23.2, MYCT1, RP11-20L24.1, C8orf48, RP11-501M7.1, TMEM71, TREM2, RPL29P11, ZBTB8OSP1, IGKV2D-28, FNDC1, RP11-521C10.1, IBSP, TIFAB, RP11-577H5.1, KRT8P31, SPACA3,
AC096579.13, AC104057.1, RP11-12A20.10, MEGF10, SHISAL2B, CRYGN, TNXA, RP11-537I16.2, SLC10A5P1, ALG1L3P, SUGCT, ENPP2, CNPY4, ASS1P12, PCDHB17P, CLDN22, RP11-209A2.1, TNFRSF11B, CLEC5A, GNG11, OPN1SW, KLRC2, HNRNPA1P61, RP11-648L3.1, RP11-405L18.4,
APOM, AC004985.12, CCIN, RP13-580B18.1, WNT16, RP11-446H18.1, CLVS1, BRAFP1, PCDH12, OR1F12P, COL21A1, SPMIP4, HESX1, CTD-2339M3.1, UNC93A, KCNMB3P1, PRDX1P1, PCDHB19P, CD14, TRGV6, RP11-163E9.1, AGER, ELFN1, RP11-592P9.3, GDF6

Transcription factor: DLX6 (distal-less homeobox 6)
